PMC7923882 F13
Homo sapiens, Enrichr library PFOCR Pathways 2023

Study: PMC7923882
Set type: genes read from a pathway figure of a published paper
Resource: https://pfocr.wikipathways.org/

Genes (11):
- IFNAR1 (interferon alpha and beta receptor subunit 1)
- GBP5 (guanylate binding protein 5)
- STAT2 (signal transducer and activator of transcription 2)
- TYK2 (tyrosine kinase 2)
- STAT1 (signal transducer and activator of transcription 1)
- IL10RA (interleukin 10 receptor subunit alpha)
- STAT3 (signal transducer and activator of transcription 3)
- IRF7 (interferon regulatory factor 7)
- ISG15 (ISG15 ubiquitin like modifier)
- IRF3 (interferon regulatory factor 3)
- IFNAR2 (interferon alpha and beta receptor subunit 2)
